Organism: Homo sapiens
Source: Harmonizome dataset CCLE Cell Line Gene CNV Profiles
Set type: cell line
Association: gene-cell line associations by copy number variation of gene across cell lines
Measurement: copy number variation by microarray

High copy number (1063):
SPIN2A, GCNA, OGT, CXCR3, UBQLN2, GLYATL1, FAAH2, ZXDB, ZXDA, KCNH8, OPHN1, UQCRBP1, LONRF3, HEPH, PJA1, KLRC3, INGX, STARD8, RPS26P11, YIPF6, EFNB1, OR10H5, CYP4F24P, OR10H1, RAB8A,
CIB3, HSH2D, UCA1, SOWAHD, RPL39, SNORA69, NKRF, TMEM255A, STEEP1, LAMP2, UPF3B, ZBTB33, UBE2A, NDUFA1, SEPTIN6, RHOXF1, RNF113A, NKAPP1, ATP1B4, MIR766, SLC25A5-AS1, PGRMC1, SLC25A5, NDUFB7, MIR639,
DNAJB1, CLEC17A, TECR, GIPC1, PTGER1, PER3P1, PKN1, ADGRE5, AHR, NXPH1, KLRC2, LAS1L, FRMD8P1, ZC3H12B, OLR1, KLRD1, GABARAPL1, CLEC1A, CLEC1B, CLEC9A, CLEC7A, CLECL1, CLEC2A, CLEC2B, CLEC2D,
CD69, CLEC12B, CLEC12A, KLRF2, KLRF1, KLRC4, LOC374443, KLRB1, GET4, FLJ44511, PDGFA, MIR339, LOC442497, FOXL3-OT1, ADAP1, SUN1, PRKAR1B, DNAAF5, FAM20C, CYP2W1, COX19, STYK1, TAS2R19, YBX3, PRH2,
TAS2R14, KLRA1P, TAS2R10, TAS2R8, TAS2R9, TAS2R7, PRH1, TAS2R13, PRR4, TAS2R20, TAS2R50, KLRC1, MAGOHB, GLCCI1, MAST1, RTBDN, ZNF490, DNASE2, TPM4, CYP4F11, LINC00905, OR10H4, LINC00661, GADD45GIP1, RAD23A,
DAND5, KLF1, SYCE2, GCDH, FARSA, CALR, OTUD6A, MIR676, AWAT2, P2RY4, AWAT1, NLGN3, GDPD2, ARR3, KIF4A, DLG3, MED12, PDZD11, RAB41, NONO, FOXO4, SNX12, ITGB1BP2, IL2RG, GJB1,
CXorf65, ZMYM3, TAF1, LOC283194, PAGE3, PAGE5, MTRNR2L10, VCF2, COX8A, NAA40, OR10H2, OR10H3, MARK2, RCOR2, ZFTA, SPINDOC, MAGEH1, FLJ44635, RTL5, ZCCHC12, DOCK11, WDR44, KLF2, KLF8, LOC100132741,
LINC00891, ARHGEF9, POU3F4, PIN4, MIR4536-1, ERCC6L, SPIN4, SPIN3, RPS6KA6, USP51, FOXR2, AP1M1, MIR1468, FAM32A, LINC01278, HDX, RRAGB, MIR1277, AR, VSIG4, CYLC1, RPS4X, CYP4F2, OR2V2, SLC25A43,
OR7C1, ADGRL1, LOC100507373, ASF1B, ZNF333, SAMD1, PRKACA, LOC113230, C1GALT1, KLRK1, KLRC4-KLRK1, AIMP2, EIF2AK1, USP42, PMS2, DBIL5P, MRM3, GEMIN4, TLCD3A, MIR223, RNF216, TNRC18, MIR589, FBXL18, FSCN1,
SLC29A4, RNF216-IT1, ZNF815P, RBAK, RBAK-RBAKDN, RBAKDN, ACTB, RNF216P1, TMEM52B, LNX1-AS1, GPR146, GPER1, DDX39A, CHLSN, ADGRE2, FIP1L1, GET3, TRIR, TNPO2, DHPS, MAN2B1, WDR83, WDR83OS, FBXW9, SNORD41,
ZNF791, ZNF564, ZNF709, ZNF799, ZNF443, ZSWIM4, MRI1, C19orf53, YJU2B, MIR181D, MIR181C, MIR24-2, MIR27A, BRME1, NANOS3, MIR23AHG, MIR23A, CC2D1A, RLN3, IL27RA, RFX1, DCAF15, PODNL1, PALM3, COL3A1,
MIR3606, MIR1245A, MIR1245B, EPS15L1, RADIL, PAPOLB, LNX1-AS2, LNX1, COL28A1, SPINK2, EDA, DGAT2L6, TEX11, JUNB, HOOK2, BEST2, RNASEH2A, PRDX2, PAGE2B, AMER1, ASB12, MTMR8, CYP4F8, CYP4F3, SPIN2B,
CITED1, IL13RA1, RTN3, NHSL2, HDAC8, EPHX3, BRD4, NOTCH3, KIAA1210, EXOC1, OR7A5, OR7A17, OR7A10, DGKB, XIST, CHIC1, TSIX, MAP2K4P1, PLAAT3, ATL3, OCM, CEP135, IGFBP7-AS1, PPAT, AASDH,
PAICS, CRACD, ARL9, SRP72, HOPX, KLHL13, MIR3129, MMD2, PAGE2, LOC644145, ZC4H2, WIPI2, CYP4F22, NFIX, NACC1, LYL1, CACNA1A, TRMT1, IER2, STX10, SCFD2, ZNF844, ZNF700, ZNF878, ZNF625-ZNF20,
ZNF136, ZNF788P, ZNF20, ZNF763, OTUB1, ZNF433, ZNF44, ZNF563, ZNF625, ZNF442, DIRC1, OR6Q1, PGLYRP2, IGBP1, SLC7A3, AKAP8, RASAL3, AKAP8L, WIZ, MIR1470, ALAS2, PFKFB1, SNORA11, MAGED2, APEX2,
TRO, ITIH6, TSR2, GNL3L, FGD1, TMEM165, SRD5A3-AS1, CLOCK, MAGT1, ATP7A, ABCB7, ATRX, PGK1, PDCL2, FGF16, NMU, PGAM4, COX7B, PHKA1, RLIM, NKAP, OPCML, SPMAP2L, CCZ1, COL5A2,
MSN, DIRC3, OR9Q2, OR10W1, OR1S1, OR1S2, OR10Q1, OR5B17, CAMTA1, REST, NOA1, POLR2B, CASP14, TEKTL1, OR1I1, HACL2, SYDE1, SLC1A6, OR7C2, ZNF69, ZNF439, GLYATL2, CNTF, GLYAT, ZFP91,
ZFP91-CNTF, RPL21P44, CHIC2, GSX2, NBDY, SRD5A3, JPX, MIR374A, MIR374B, SLC16A2, MIR421, MIR374C, MIR384, NEXMIF, ZCCHC13, MIR545, KDR, PARD3B, OR5B3, OR5B2, OR5B12, OR5B21, LPXN, IGFBP7, OR9I1,
OR9Q1, CHM, TRPT1, FERMT3, FLRT1, BTBD18, SELENOH, KANK2, DOCK6, EPOR, SWSAP1, TMEM205, CCDC159, ANGPTL8, RGL3, PLPPR2, RAB3D, TSPAN16, ZNF491, ZNF440, ZNF441, ELOF1, PRKCSH, ODAD3, CNN1,
ECSIT, ELAVL3, ZNF823, ZNF627, ZNF653, ACP5, OR4F5, NUDT22, VEGFB, DNAJC4, FKBP2, PPP1R14B, BAD, PLCB3, ZNF833P, ADGRE3, CDH13, MIR1911, MIR1298, ZDHHC15, RNU6-35P, AKAP14, KIT, MIR561, ZNF890P,
PDGFRA, ZFAND2A, UNCX, VPS53, STIP1, MED19, TMX2, CLP1, SERPING1, ZDHHC5, MIR130A, YPEL4, SLC6A14, CT83, PDIA3P1, CHD1L, TFPI, PPP3CC, SNORA35, MIR1912, MIR448, FTX, MIR764, MIR1264, AGTR2,
CTNND1, PARG, PARGP1, MACROD1, PRKAB2, ACP6, BCL9, LINC00624, FMO5, SDK1, KCNMA1, FAM138A, MIR3156-3, RYR3, LINC01618, RASL11B, TMX2-CTNND1, ZNF711, POF1B, UBE2DNL, NALF2, GULP1, CALCRL, PLS3, KIF4B,
PPP1R2B, SGCD, LOC728989, SGCB, LRRC66, MIR4449, SNORA26, DANCR, ERVMER34-1, DACH2, HAND1, SAP30L, MIR3141, EDA2R, TIMD4, HAVCR1, HAVCR2, CYP4F12, RBMXL3, HTR2C, LUZP4, MRPL22, GALC, LSM11, THG1L,
SOX30, NIPAL4, OR4C46, SPATA18, DCUN1D4, USP46, LARP1, IL13RA2, CNOT8, GEMIN5, APOOL, SATL1, FAM114A2, MFAP3, SAP30L-AS1, GARIN3, MED7, ITK, CYFIP2, FNDC9, MIR139, PDE2A, CARNS1, PPP1CA, TBC1D10C,
ENOX2, OR4A5, C5orf52, CLINT1, ADAM19, GPR152, RPS6KB2, PTPRCAP, CORO1B, LRCH2, FAXDC2, CDK2AP2, CABP2, AIP, PITPNM1, GABRA6, NDUFV1, GSTP1, GABRB2, ARAP1, RAD9A, CLCF1, LOC100130987, RAB33A, SLC25A14,
ZNF280C, GPR119, RBMX2, NUDCD2, CCNG1, STARD10, MIR4692, ATG16L2, TMEM134, CABP4, GRIA1, GALNT10, ADRA1B, CCNJL, LOC285629, FABP6, TTC1, PWWP2A, C1QTNF2, RERE, IL12B, UBLCP1, LOC285627, OR4N4, CRPPA-AS1,
ZBED8, SLU7, MIR3142, PTTG1, MIR146A, BCORL1, OCRL, APLN, UPRT, ELF4, SMARCA1, AIFM1, SASH3, GABRG2, HMMR, MAT2B, OR4M2, BZW2, RNF145, CELP, LOC285626, MEOX2, HYDIN, TSPAN13, UTP14A,
ZDHHC9, XPNPEP2, ATP10B, PHOX2A, INPPL1, FOLR2, SOSTDC1, ANKMY2, FOLR3, FOLR1, AGR2, GABRA1, SNX32, OVOL1, COXFA4, EBF1, CYP2B6, MUS81, CFL1, CTSW, EFEMP2, CCDC85B, FIBP, FOSL1, LAMTOR1,
ANAPC15, NTM, CLPB, LRRC72, AGR3, AP5B1, SCIN, C11orf68, DRAP1, CRPPA, MIR3912, ARL4A, TMEM106B, LINC01366, MIR378E, C5orf58, FOXI1, GABRP, NPM1, MIR585, LCP2, LRTOMT, MIR3165, SART1, PHF14,
CST6, BANF1, EIF1AD, CATSPER1, NOVA1, PCDH11X, EFCAB9, UBTD2, SH3PXD2B, KCNMB1, TLX3, SPDL1, FGF18, TSGA10IP, GLOD4, RNF121, IL18BP, NUMA1, TM4SF20, OR1D5, MIR218-2, RPL26L1, LOC100268168, ERGIC1, SNORA74B,
ATP6V0E1, CREBRF, BNIP1, NKX2-5, STC2, LOC285593, LIN52, THSD7A, MIR874, RANBP17, MIR1253, LOC100129216, LOC729737, GAL3ST3, SF3B2, PLEKHG1, SPOCK1, VWDE, CPT1B, CHKB-CPT1B, FCHSD2, RARS1, FBLL1, MIR103A1, MIR103B1,
PANK3, DUSP1, WWC1, MYOT, NPY6RP, NEURL1B, HNRNPA0, KLHL3, HNRNPAB, PHYKPL, OR1G1, BOD1, GMCL2, DEFB108B, ZNF354A, TYMP, RAP1GAP2, GINS1, CLK4, CHKB-DT, CXADRP2, CHKB, SYCE3, KLHDC7B, LOC646214,
LOC100133315, CLUH, PAFAH1B1, MAPK8IP2, KCNIP1, OR1A2, FAM86C1P, WNT8A, FAM53C, GFRA3, MIR4435-2HG, FAM13B, CDC25C, PKD2L2, REEP2, DOC2B, AACSP1, ZFP2, ZNF454, GRM6, ZNF879, ZNF354C, FLJ16171, FBXW11, METTL16,
FBXO45, SGSM2, MNT, OR1D2, CDC23, KIF20A, SNORD91B, SNORD91A, TSR1, SRR, BRD8, NSG2, LOC727924, C5orf47, CPEB4, OR1A1, OR1E2, OR3A1, OR3A2, OR3A3, ASPA, SPATA22, OR1E1, OR3A4P, HASPIN,
NHP2, RMND5B, ITGAE, LINC00477, EGR1, CFAP418-AS1, PROP1, HRH2, DRD1, SFXN1, TENM2, MIR4634, MSX2, LOC653486, NME5, OR1D4, TRPV3, PLCB4, IDS, EOLA1-DT, N4BP3, ZNF354B, CPLX2, CYB5D2, LOC100506388,
ETF1, SNORD63, HSPA9, SOX5, SNORA74A, SNHG4, NEGR1-IT1, P2RX5, P2RX5-TAX1BP3, EMC6, TAX1BP3, ANKFY1, LIAT1, INSYN2B, SHPK, UBE2G1, ATP2A3, CDC42BPG, RUFY1, PELP1, AGMO, LOC728554, TRPV1, LRRTM2, ZZEF1,
MAGEE1, RPH3AL, RASGEF1C, P2RX1, HNRNPH1, SMTNL2, MAML1, MAPK9, COL23A1, CIMAP1B, DPH1, OVCA2, MIR212, MIR132, HIC1, ARL10, KIAA1191, CLTB, HIGD2A, NOP16, LOC284009, CTNS, RTN4RL1, RFLNB, EOLA1,
CANX, FGD4, MAGEA11, FAM153CP, YARS2, CTNNA1, ECSCR, STING1, PBDC1, PAIP2, UBE2D2, NCBP3, SQSTM1, LTC4S, MIR1229, MGAT4B, TBC1D9B, MRNIP, MYBBP1A, GGT6, MIR340, MATR3, RNF130, SCGB3A1, SIL1,
AFF2, FAF2, RNF44, RPL18A, SNORA68, LOC202181, DOCK2, MIR192, MIR194-2, CAMKK1, NBPF11, TMEM185A, FLT4, SIMC1, DNM1L, CD14, IK, DND1, MIR3655, WDR55, NDUFA2, TMCO6, VTRNA1-2, HARS1, HARS2,
ZMAT2, VTRNA1-3, VTRNA1-1, CXXC5, PKP2, DNAJC18, MIOS, RPA3, MZB1, SLC23A1, PROB1, SPATA24, NWD1, TMEM38A, PPIAL4E, UMAD1, SPNS2, CNOT6, GFPT2, LINC00847, HEIH, ZFP62, CDHR2, MAP1S, ADAMTS2,
FCHO1, SNCB, MIR4281, EIF4E1B, IGIP, TSPAN17, EHD1, KRTAP5-8, KRTAP5-7, GPHA2, PPP2R5B, LINC02909, MIR3183, MGAT1, FGFR4, OR2Y1, MIR22HG, TLCD2, MIR22, TIMM22, SCARF1, PRPF8, RILP, BICD1, BHLHA9,
MYO1C, NBEAP1, HAUS8, SMIM7, CHERP, CALR3, C19orf44, ZNF346, ALOX15, HK3, SMG6, LOC100507387, SPNS3, APBB3, SLC35A4, MXD3, PRELID1, RAB24, JAK3, INSL3, B4GALT7, PGLS, UNC13A, NIBAN3, B3GNT3,
COLGALT1, NSD1, GPRIN1, LOC643201, PURA, PSD2, KRTAP5-10, KRTAP5-11, KRTAP5-9, MAGEE2, TTC3P1, NADSYN1, ATG2A

Low copy number (564):
RTL8B, MIR92A2, MIR503, HPRT1, TFDP3, MIR424, RAP2C, CCDC160, HS6ST2-AS1, MIR450B, MIR503HG, MIR450A1, PLAC1, RTL8A, RTL8C, MIR542, PHF6, MIR18B, MIR19B2, MIR450A2, STK26, SMIM10, GPC4, MBNL3, USP26,
MIR20B, LINC00629, MIR363, MIR106A, CTSLP2, TRPC7, PABIR2, MOSPD1, PABIR3, CDC42BPA, LOC340074, LPGAT1, PTCHD3, GPC3, TGIF2LX, PCYT1B, MIR30C1, SNX24, NFYC, CDIN1, CPXCR1, FRMD7, PGA5, DGKH, CD300E,
HS6ST2, LOC285847, FKBP5, MGAT4C, PABPC5, CSRNP2, ACVR1B, ATG101, TAMALIN, KRT81, KRT7, LINC00592, C1QL4, TROAP, DNAJC22, LOC100335030, TUBA1A, PRPH, SPATS2, TUBA1C, RHEBL1, KCNH3, MCRS1, FAM186B, TMPRSS12,
RND1, PRKAG1, DDN, DDX23, KMT2D, CACNB3, WNT10B, ADCY6, MIR4701, CCNT1, SPMIP11, SNORA2B, CATSPER2, KRT6C, KRT6A, KRT6B, KRT5, KRT3, KRT1, KRT73, KRT72, KRT2, KRT74, KRT76, LETMD1,
TMT1A, HIGD1C, KRT82, CNPY2, GLS2, IL23A, APOF, SPRYD4, MIP, STAT2, PAN2, KRT71, BCAS3, RPAP3, ANKRD33, FIGNL2, ESYT1, ZC3H10, RPL41, PA2G4, NR4A1, KRT80, LINC02874, KRT86, LMBR1L,
TUBA1B, DHH, BCDIN3D, PRPF40B, TMBIM6, GPD1, RACGAP1, BCDIN3D-AS1, FMNL3, AQP6, AQP5, LOC283332, AQP2, ASIC1, SMARCD1, COX14, CERS5, LIMA1, MIR1293, FAM186A, ARF3, FKBP11, WNT1, MIR1291, KANSL2,
SNORA2A, SNORA2C, KRT18, KRT78, KRT79, SLC4A8, KRT77, DAZAP2, SLC11A2, BIN2, POU6F1, TFCP2, AMIGO2, RBMS2, PTGES3, ATP5F1B, SNORD59A, BAZ2A, PRIM1, NACA, SNORD59B, RAB5B, CDK2, PMEL, SUOX,
MYL6, CS, NABP2, RNF41, PYM1, COQ10A, DGKA, MMP19, TIMELESS, MYL6B, SLC39A5, TMEM198B, DNAJC14, ORMDL2, GDF11, SARNP, RDH5, CD63, ITGA7, BLOC1S1-RDH5, BLOC1S1, TMT1B, OR6C65, OR6C75, OR6C2,
OR6C76, OR2AP1, OR6C70, OR6C68, OR6C4, PCED1B-AS1, PCED1B, MIR4698, CELA1, ENDOU, H1-7, SCN8A, LYLDT1, ANP32D, OR8S1, LALBA, ZNF641, LOC283335, ERBB3, IKZF4, RPS26, TAC3, ASB8, PFKM, CCDC184,
OR10AD1, SENP1, COL2A1, TMEM106C, NCKAP5L, DRC2, METTL1, EEF1AKMT3, TSFM, AVIL, KRT4, SMAGP, HSD17B6, ANKRD52, SMARCC2, OR6C3, OR9K2, DYRK2, GALNT6, EWSAT1, GLCE, SPAG16, SLC48A1, NXPH4, LRP1,
STAC3, MIR1228, R3HDM2, COXFA4L2, SHMT2, STAT6, NEMP1, NAB2, MYO1A, ZBTB39, ACKR5, ACVRL1, FAIM2, AGAP2, MARCHF9, TSPAN31, CDK4, AGAP2-AS1, SLC26A10P, B4GALNT1, ARHGEF25, DTX3, ARHGAP9, INHBE, MIR26A2,
LRIG3, SPRYD3, TMLHE, HOXC12, MIR196A2, HOXC13-AS, HOTAIR, HOXC10, HOXC11, CALCOCO1, HOXC13, LLPH, OR6C6, OR6C74, OR10A7, GRAP, CAND1, NPFF, MAP3K12, PRR13, TARBP2, AMHR2, SP7, SLC61A1, CSAD,
ZNF740, ITGB7, RARG, IGFBP6, INHBC, PCBP2, RPSAP52, HELB, HDAC7, RAPGEF3, EIF4B, SDR9C7, RDH16, TMBIM4, LOC100506844, ATP23, LARP4, PIP4K2C, MARS1, DDIT3, DCTN2, MBD6, MIR3198-2, LINC02381, LOC100240734,
CTDSP2, MIR148B, COPZ1, GPR84, GTSF1, NFE2, ITGA5, ZNF385A, CBX5, HNRNPA1, ATF7, LOC100652999, HOXC9, HOXC8, HOXC6, ATP5MC2, KRT84, CKMT1A, ESPL1, PFDN5, AAAS, MYG1, SP1, IRAK3, DIP2B,
OS9, ATF1, GLI1, CYP27B1, SLC16A7, KRT8, SLC38A2, SMUG1, LOC100240735, MIR615, HOXC4, HOXC5, PDE1B, GLYCAM1, DCD, MUCL1, LACRT, PPP1R1A, NCKAP1L, KRT83, OR6C1, NEUROD4, OR10P1, TESPA1, TBC1D30,
SOAT2, LINC02389, MSRB3, NOX5, VDR, HMGA2, XPOT, TBK1, MIR548Z, MIR548C, KIF5A, AVPR1A, RXYLT1, FLJ12825, PDE1C, KICS2, GNS, IFNG, IL26, SAXO6, IL22, WIF1, LEMD3, CCT2, LRRC10,
MIR3913-2, MIR3913-1, C12orf56, LYZ, MIR1279, YEATS4, SEC24D, SLC38A4, MIRLET7I, LINC01465, MON2, CPSF6, LOC100507250, SLC35E3, RAP1B, SNORA70G, RASSF3, LINC00938, PTPRB, TNS2, GCNT1, TWF1, KCNMB4, BEST3, CNOT2,
DPY19L2, CPM, NUP107, MDM2, SPACA5B, SPACA5, ADAMTS14, MRGPRX1, USP15, YAF2, PUS7L, IRAK4, ZCRB1, SLC38A1, SRGAP1, PGA3, SCAF11, ZFC3H1, THAP2, PIK3R2, IFI30, JUND, MIR3188, LRRC25, GDF15,
MIR3189, PGPEP1, LSM4, KRT75, KCNN1, ARRDC2, PPM1H, PGA4, LRRK2, IL12RB1, PTPRR, MPV17L2, FAABTP, TBC1D15, MRS2P2, CXCL14, ALG10B, DBX2, GXYLT1, ABCD2, RAB3IP, IQCN, LOC729966, SSBP4, ISYNA1,
TSPAN8, REDIC1, KRT85, CCDC124, MAST3, ARID2, SLC5A5, CHD2, KIF21A, RAB21, RAB3A, RACGAP1P1, COMP, PPHLN1, TRHDE-AS1, MBD5, HOMER3, DDX49, COPE, CLTC, TMEM59L, UBA52, REX1BD, FKBP8, CRLF1,
KXD1, ELL, PTRH2, RGMA, NEUROG1, PRICKLE1, PLEKHA8P1, KLHL26, CRTC1, PDE4C, MSI2, CERS1, GDF1, MACROH2A1, LINC02900, TRHDE, SUGP2, FRS2, NR2C2AP, RFXANK, HAPLN4, TM6SF2, NCAN, TMEM161A, MEF2B,
CNTN1, PITX1, ZNF205-AS1, ZNF205, ZNF213, NELL2, UPF1, BORCS8, BORCS8-MEF2B, LGR5, ARMC6, CAMLG, SEC24A, TAFA2, ADAMTS20, ATXN7L3B, C5orf24, LOC100507377, MIR4461, TXNDC15, CATSPER3, PCBD2, TSSK6, NDUFA13, CILP2,
YJEFN3, SUGP1, SLC25A42, DDX46, SAR1B, CPNE8, CAPS2, MAU2, ZNF682, GLIPR1L1, XTBD1, GLIPR1, KRR1, KCNC2

Gene list: CGTHW1
